PMC7154126 F1
Homo sapiens, Enrichr library PFOCR Pathways 2023

Study: PMC7154126
Set type: genes read from a pathway figure of a published paper
Resource: https://pfocr.wikipathways.org/

Genes (9):
HK2 ALDOA ZEB1 PFKL CDH1 HGF ENO1 ENO1B HK3
